# microprocessor complex

Organism: Mus musculus
Source: Gene Ontology annotations
Aspect: cellular component
Evidence codes: IBA biological aspect of ancestor; IEA electronic annotation; ISO sequence orthology

A protein complex that binds to heme and to pri-miRNAs, and is required for the formation of a pre-microRNA (pre-miRNA), the initial step of microRNA (miRNA) biogenesis. The complex is composed of the double-stranded-RNA-specific RNase Drosha (also called RNASEN) and the RNA-binding protein DGCR8 (heme-free or heme-bound forms). Within the complex, DGCR8 function as a molecular anchor necessary for the recognition of pri-miRNA at dsRNA-ssRNA junction and directs RNASEN/Drosha to cleave the 3' and 5' strands of a stem-loop to release hairpin-shaped pre-miRNAs.

Genes annotated directly (2):
- Dgcr8 (DGCR8, microprocessor complex subunit): part of, IEA; IBA; ISO
- Drosha (drosha, ribonuclease type III): part of, IBA; IEA; ISO

Identifier: GO:0070877
Parent terms: is a nuclear protein-containing complex; is a ribonuclease III complex
